Organism: Drosophila melanogaster
Source: Gene Ontology annotations
Aspect: molecular function
Evidence codes: IBA biological aspect of ancestor; IEA electronic annotation; ISS sequence or structural similarity; TAS traceable author statement

Genes annotated directly (2):
- P5cr: enables, TAS PMID:11444018; IEA; IBA
- P5cr-2: enables, IEA; ISS; IBA

GO term: pyrroline-5-carboxylate reductase activity
Catalysis of the reaction: L-proline + NADP+ = 1-pyrroline-5-carboxylate + NADPH + H+.
Identifier: GO:0004735
Parent terms: is a oxidoreductase activity, acting on the CH-NH group of donors, NAD or NADP as acceptor
